gga-miR-1645
Gallus gallus, miRDB v6.0

Method: targets predicted by MirTarget, scored from 50 to 100; a score above 80 is most likely real

Predicted targets, score 80 to 90 (104):
- ACTR1A (ARP1 actin-related protein 1 homolog A, centractin alpha)
- ADAMTS9 (ADAM metallopeptidase with thrombospondin type 1 motif 9)
- ADD1 (adducin 1)
- AEBP2 (AE binding protein 2)
- ANAPC10 (anaphase promoting complex subunit 10)
- ANTXR1 (ANTXR cell adhesion molecule 1)
- ARL6IP5 (ADP ribosylation factor like GTPase 6 interacting protein 5)
- ATE1 (arginyltransferase 1)
- ATG16L2 (autophagy related 16 like 2)
- BEND4 (BEN domain containing 4)
- BMF (Bcl2 modifying factor)
- C1orf198 (C1orf198 homolog)
- CAB39 (calcium binding protein 39)
- CACNB2 (calcium voltage-gated channel auxiliary subunit beta 2)
- CCDC127 (coiled-coil domain containing 127)
- CCDC169 (coiled-coil domain containing 169)
- CDH11 (cadherin 11)
- CHCHD3 (coiled-coil-helix-coiled-coil-helix domain containing 3)
- CLCC1 (chloride channel CLIC like 1)
- CLDN34 (claudin 34)
- CNOT2 (CCR4-NOT transcription complex subunit 2)
- CREB3L2 (cAMP responsive element binding protein 3 like 2)
- CTNNA3 (catenin alpha 3)
- DNAJB14 (DnaJ heat shock protein family (Hsp40) member B14)
- DNAJC3 (DnaJ heat shock protein family (Hsp40) member C3)
- DSEL (dermatan sulfate epimerase like)
- DTNA (dystrobrevin alpha)
- ELAVL4 (ELAV like RNA binding protein 4)
- EPHA1 (EPH receptor A1)
- EXOC3L4 (exocyst complex component 3 like 4)
- FAM155A (family with sequence similarity 155 member A)
- FAM84B (family with sequence similarity 84 member B)
- FAN1 (FANCD2/FANCI-associated nuclease 1)
- FLRT3 (fibronectin leucine rich transmembrane protein 3)
- GALM (galactose mutarotase)
- GIPC2 (GIPC PDZ domain containing family member 2)
- GNAO1 (G protein subunit alpha o1)
- GPD2 (glycerol-3-phosphate dehydrogenase 2)
- GPM6B (glycoprotein M6B)
- GPR12 (G protein-coupled receptor 12)
- GPR149 (G protein-coupled receptor 149)
- GRID1 (glutamate ionotropic receptor delta type subunit 1)
- HIST1H2B5L (histone cluster 1, H2B-V-like (similar to human histone cluster 1, class H2B genes))
- ING3 (inhibitor of growth family member 3)
- KCNK13 (potassium two pore domain channel subfamily K member 13)
- KDELR2 (KDEL endoplasmic reticulum protein retention receptor 2)
- KLF12 (Kruppel-like factor 12)
- KLHL28 (kelch like family member 28)
- LOC101749599 (UDP-glucuronosyltransferase 1-9-like)
- LOC121106449 (dehydrogenase/reductase SDR family member 9-like)
- LOC428824 (SITS-binding protein-like)
- LRRC49 (leucine rich repeat containing 49)
- LYPD6 (LY6/PLAUR domain containing 6)
- MARCHF6 (membrane associated ring-CH-type finger 6)
- MED8 (mediator complex subunit 8)
- MMGT1 (membrane magnesium transporter 1)
- MOCS1 (molybdenum cofactor synthesis 1)
- MRPS30 (mitochondrial ribosomal protein S30)
- MTUS2 (microtubule associated tumor suppressor candidate 2)
- MXRA8 (matrix remodeling associated 8)
- NCDN (neurochondrin)
- OVALY (ovalbumin-related protein Y (SERPINB14B))
- P2RY8 (purinergic receptor P2Y8)
- PCGF3 (polycomb group ring finger 3)
- PDS5B (PDS5 cohesin associated factor B)
- PEX5L (peroxisomal biogenesis factor 5 like)
- PHOSPHO1 (phosphoethanolamine/phosphocholine phosphatase)
- PLAGL2 (PLAG1 like zinc finger 2)
- PPM1B (protein phosphatase, Mg2+/Mn2+ dependent 1B)
- RALGAPB (Ral GTPase activating protein non-catalytic beta subunit)
- RCC1L (RCC1 like)
- RFLNA (refilin A)
- RIT1 (Ras like without CAAX 1)
- RIT2 (Ras like without CAAX 2)
- RNF7 (ring finger protein 7)
- RSPH10B (radial spoke head 10 homolog B)
- SAMD10 (sterile alpha motif domain containing 10)
- SCIN (scinderin)
- SHISA9 (shisa family member 9)
- SLAIN2 (SLAIN motif family member 2)
- SLC18A2 (solute carrier family 18 member A2)
- SMIM15 (small integral membrane protein 15)
- SOCS2 (suppressor of cytokine signaling 2)
- SRRM1 (serine and arginine repetitive matrix 1)
- STK32B (serine/threonine kinase 32B)
- SYK (spleen associated tyrosine kinase)
- SYTL5 (synaptotagmin like 5)
- TFDP2 (transcription factor Dp-2)
- TFIP11 (tuftelin interacting protein 11)
- THAP10 (THAP domain containing 10)
- THRB (thyroid hormone receptor beta)
- TMED5 (transmembrane p24 trafficking protein 5)
- TMEM221 (transmembrane protein 221)
- TROJANZ (sushi domain containing 1)
- TTC21B (tetratricopeptide repeat domain 21B)
- UBASH3B (ubiquitin associated and SH3 domain containing B)
- UBE2D3 (ubiquitin conjugating enzyme E2 D3)
- UGGT2 (UDP-glucose glycoprotein glucosyltransferase 2)
- USB1 (U6 snRNA biogenesis 1)
- USP3 (ubiquitin specific peptidase 3)
- USP49 (ubiquitin specific peptidase 49)
- VPS50 (VPS50 subunit of EARP/GARPII complex)
- ZBTB43 (zinc finger and BTB domain containing 43)
- ZNF276 (zinc finger protein 276)

Predicted targets, score 90 to 100 (42):
AK2 ANKRD13C ARF4 ATG13 ATG4B ATP8A1 B4GALT4 CCDC149 CCDC85C CEP350 CLIC5 COLQ DFFA DIEXF DLGAP5 DPM1 ELK4 FAM180B FBN1 FBXL3 FBXL8 GPATCH2 GTF2I LYRM4 MGST1
NTRK2 NUDT9 NUP214 PHF6 SEPHS1 SERPINB5 SERPIND1 SLC37A3 SLC44A1 SMIM14 STXBP4 TMEM163 TMEM86A UBE2G2 USP40 ZBTB20 ZNF507

Transcript models since retired from RefSeq, score 80 or more (92):
- XM_015273523
- XM_015280086
- XM_015295952
- XM_015286513
- XM_015290845
- XM_015281326
- XM_015274464
- XM_015281394
- XM_015280251
- XM_015285532
- XM_015290497
- XM_419313
- XM_015281819
- XM_004934680
- XM_004934681
- XM_015278680
- XM_015289072
- XM_015297166
- XM_015274672
- XM_015298669
- XM_015290853
- XM_015296458
- XM_015280252
- XM_422361
- XM_015289870
- XM_015282331
- XM_015290495
- XM_015272706
- XM_419584
- XM_015287669
- XM_015278953
- XM_015289068
- XM_015298668
- XM_015281323
- XM_015273483
- XM_015281325
- XM_015278986
- XM_015289871
- XM_015301032
- XM_015279386
- XM_015290848
- XM_015290146
- XM_425711
- XM_015276394
- XM_015287560
- XM_015282171
- XM_015287564
- XM_004944592
- XM_015278489
- XM_015276393
- XM_015290847
- XM_015280708
- XM_015272690
- XM_015286512
- XM_015273507
- XM_015295955
- XM_015283805
- XM_015291646
- XM_015273498
- XM_015280485
- XM_004935494
- XM_015286180
- XM_015291041
- XM_015285817
- XM_015282623
- XM_004947117
- XM_015293332
- XM_015272684
- XM_004944220
- XM_015287565
- XM_004935493
- XM_015279387
- XM_015291648
- XM_015288399
- XM_015287225
- XM_015272699
- XM_015280483
- XM_015276510
- XM_015286093
- XM_015285476
- XM_015290852
- XM_015293465
- XM_015285473
- XM_015289608
- XM_015273494
- XM_015273502
- XM_015282141
- XM_015283709
- XM_004948302
- XM_015273517
- XM_015290135
- XM_015290496
